# WAY-639717

Organism: Homo sapiens
Source: Probes & Drugs

Targets (11):
- MAPT (microtubule associated protein tau): biochemical pActivity 4.9
- GAA (alpha glucosidase): biochemical pActivity 4.3
- MCL1 (MCL1 apoptosis regulator, BCL2 family member): biochemical pActivity 5.38
- ALDH1A1 (aldehyde dehydrogenase 1 family member A1): biochemical pActivity 4.8
- APBA1 (amyloid beta precursor protein binding family A member 1): biochemical pActivity 5.45
- MEN1 (menin 1): biochemical pActivity 4.95
- RORC (RAR related orphan receptor C): biochemical pActivity 4.45
- KDM4E (lysine demethylase 4E): biochemical pActivity 4.4
- KMT2A (lysine methyltransferase 2A): biochemical pActivity 4.95
- FFP: biochemical pActivity 4.9
- CACNA1B (calcium voltage-gated channel subunit alpha1 B): biochemical pActivity 5.45
